Disease: Central nervous system leukaemia
Species: Homo sapiens
Database: DisGeNET, all sources
UMLS: C1332884
Class: Neoplastic Process

Score below 0.1, mostly text-mined (17):
- CD19 (CD19 molecule)
- CDKN2A (cyclin dependent kinase inhibitor 2A)
- CSF2 (colony stimulating factor 2)
- ATN1 (atrophin 1)
- ICAM1 (intercellular adhesion molecule 1)
- LAMC2 (laminin subunit gamma 2)
- KMT2A (lysine methyltransferase 2A)
- MME (membrane metalloendopeptidase)
- NCAM1 (neural cell adhesion molecule 1)
- PAEP (progestagen associated endometrial protein)
- MAP2K1 (mitogen-activated protein kinase kinase 1)
- LGMN (legumain)
- RAC2 (Rac family small GTPase 2)
- VEGFA (vascular endothelial growth factor A)
- GATM (glycine amidinotransferase)
- ASPG (asparaginase)
- H3P10 (H3 histone pseudogene 10)
